Organism: Mus musculus
Source: miEAA, GO Annotations indirect mature

microRNAs (3):
- mmu-miR-3102-3p
- mmu-miR-743b-5p
- mmu-miR-3089-5p

microRNA set: G-rich single-stranded DNA binding (GO:1990955)
